Organism: Mus musculus
Source: miEAA, miRTarBase mature

microRNAs (2):
- mmu-miR-758-3p
- mmu-miR-26a-5p

microRNA set: Ankrd11
